RPS6KA5 (ribosomal protein S6 kinase A5)
Homo sapiens, KEA3, STRING library

Content: functional partners from STRING

Associated proteins (580):
A1BG-AS1, AARS1, AARS2, AASDHPPT, ADAD2, ADAMTSL3, ADCY5, ADRM1, AGO1, AGO2, AGO3, AGO4, AKT1, AKT1S1, ANXA1, ANXA10, ANXA11, ANXA13, ANXA2, ANXA3, ANXA4, ANXA5, ANXA6, ANXA7, ANXA8,
ANXA8L1, ANXA9, AP1G2, AP2A1, AP2A2, AP2B1, AP2M1, AP2S1, AR, ARAF, ARC, ARF6, ARFIP1, ARID4B, ARL15, ASTN2, ATF1, ATF2, ATF3, ATF4, ATF6B, ATM, ATP6AP2, ATP7A, ATXN1,
ATXN3, B4GALT2, BAD, BANF1, BAZ2B, BCL11B, BCL2L11, BCL3, BDNF, BNIPL, BRAF, BRD4, BRPF1, BTBD7, BTK, CA5A, CACNA1A, CAND1, CARM1, CASP3, CASP7, CATSPERB, CBX3, CCDC122, CCDC92,
CCL2, CCND1, CCNG2, CD2, CD58, CDK2AP2, CEBPB, CECR2, CHD3, CLCN7, CLRN3, CLTA, CLTC, COPB2, COX8C, CPOX, CREB1, CREB3, CREB3L1, CREB3L2, CREB3L3, CREB3L4, CREB5, CREBBP, CREM,
CRPPA, CRYM, CSNK2A1, CSNK2A2, CSNK2A3, CSNK2B, CST8, CTCF, CTNNA3, CXCL8, CYLC1, DCDC1, DDIT3, DDX6, DES, DGLUCY, DHX9, DMAP1, DNALI1, DNMT1, DNMT3B, DOK2, DOT1L, DRD1, DRD2,
DRD3, DRD4, DRD5, DUSP1, DUSP12, DUSP5, DUSP8, DYNLL1, DYNLL2, DYRK1A, DZIP3, EDA, EEF1A1, EEF2K, EGF, EGFR, EGR1, EHMT2, EIF4B, EIF4E, EIF4EBP1, EIF4EBP2, EIF4G2, ELP3, EML3,
EML5, ENO1, ENO2, EP300, ERCC8, ESCO2, ESR1, ESS2, ETV1, EXOC2, EXOC5, EZH1, EZH2, FAM20A, FAM20C, FAM228B, FBXO28, FBXO5, FMR1, FNBP1L, FOS, FOSB, FOSL1, FRK, FUCA1,
FXR1, FXR2, GANAB, GAPDH, GNA12, GNA13, GOLT1B, GORAB, GRIA1, GRIN2B, GRM5, GSK3B, GTF2F1, H1-0, H1-1, H1-5, H2AC18, H2AC20, H2AC25, H2AX, H2AZ1, H2AZ2, H2BC1, H2BC21, H2BC26,
H2BC3, H3-3A, H3-3B, H3-4, H3-5, H3-7, H3C1, H3C10, H3C11, H3C12, H3C13, H3C14, H3C15, H3C2, H3C3, H3C4, H3C6, H3C7, H3C8, H4C1, H4C11, H4C12, H4C13, H4C14, H4C15,
H4C16, H4C2, H4C3, H4C4, H4C5, H4C6, H4C8, H4C9, HABP4, HASPIN, HAT1, HCFC2, HCK, HDAC1, HDAC10, HDAC11, HDAC2, HDAC4, HDAC5, HDAC8, HDAC9, HMGN1, HMGXB4, HNMT, HNRNPUL2,
HPCA, HPCAL1, HRAS, HROB, HSP90AA1, HSPA14, HSPB1, HSPB2, HSPB3, IDNK, IGF1, IGF1R, IL10, IL17F, IL17RA, IL6, INPP1, INS, INTS5, INTU, IPMK, IRAK1, IRAK4, IRS1, ITPK1,
JUN, KAT2A, KAT2B, KAT5, KAT8, KCNK13, KDM1A, KDM3A, KDM4A, KDM6B, KIAA1328, KLRD1, KMT2E, KMT5B, KPNA5, KRAS, L1CAM, LCK, LEKR1, LMNA, LMNB1, LMNB2, LMNTD1, LMNTD2, LMO4,
LPAR4, LRRN4CL, MAP2K1, MAP2K2, MAP2K3, MAP2K6, MAP2K7, MAP3K20, MAPK1, MAPK11, MAPK12, MAPK13, MAPK14, MAPK15, MAPK3, MAPK4, MAPK6, MAPK7, MAPK8, MAPK9, MAPKAPK2, MAPKAPK3, MAPKAPK5, MAPKBP1, MAPT,
MARCHF2, MARCKS, MBP, MCF2L2, MCRIP1, MDFIC, MECP2, MED23, MEOX2, MIMS1, MIPOL1, MKLN1, MKNK1, MKS1, MMD, MORF4L1, MPV17L, MRPL44, MRPS10, MRPS25, MSL1, MSL2, MSL3, MTOR, MYC,
MYD88, NAB1, NCALD, NCOA1, NCOA3, NCOA6, NCOA7, NCOR1, NFATC4, NFKB1, NFKB2, NFKBIA, NGF, NKIRAS1, NPFFR1, NR3C1, NR4A1, NRAS, NRBP1, NRDE2, NRG3, NRSN1, NSD1, ORC4, P4HTM,
PCSK2, PDGFRB, PDPK1, PDXP, PGR, PHC1, PHC3, PHKA2, PI3, PIK3CG, PIK3R2, PIN1, PKIA, PKM, PLA2G4A, PLCG2, PLPPR1, POLR1B, POLR3B, PPA1, PPIL2, PPM1D, PPP1R1B, PPP4R3A, PRMT5,
PRMT6, PRMT8, PSMC1, PSMD7, PTEN, PTGS2, PTPA, PTPN21, PTPN5, PYGM, QKI, RAF1, RAP1A, RAP1B, RAPGEF1, RAPGEF2, RAPGEF3, RAPGEF4, RARA, RARB, RARG, RASD2, RASGRF1, RASGRP1, RASGRP2,
RASGRP4, RCOR1, REL, RELA, RELB, REM1, RGL2, RGL3, RHEB, RHEBL1, RHOA, RICTOR, RIT1, ROCK2, ROPN1B, RPAP2, RPGR, RPL3, RPL30, RPL3L, RPS28, RPS6, RPS6KA1, RPS6KA2, RPS6KA3,
RPS6KA4, RPS6KA6, RPS6KL1, RPTOR, RRAS2, RTL10, RUBCN, RUFY1, RUFY2, RUFY3, RUNDC3A, RUNDC3B, S100A3, S100B, S100P, S1PR1, SAG, SCYL1, SENP2, SETD1A, SETD1B, SETD2, SETD3, SETD6, SETD7,
SETDB1, SETDB2, SF3B1, SGCZ, SH3GL2, SHC1, SIK1, SIRT1, SIRT2, SIRT3, SIRT4, SIRT5, SIRT6, SIRT7, SLC35E3, SMAD2, SMARCA1, SMARCA2, SMARCA4, SMARCA5, SMARCAL1, SMARCE1, SMYD3, SNX14, SNX29,
SOS1, SOS2, SRC, SRF, SRPK1, SSTR2, STAT1, STAT2, STAT3, STAT5A, STAT5B, STAT6, STK11, SULT1B1, SUV39H1, SYBU, SYNDIG1L, TAF1, TAF1L, TAOK3, TAS1R3, TC2N, TDRD9, TH, TLR10,
TLR2, TLR4, TLR7, TLR9, TMC1, TNF, TNFRSF1A, TNIP1, TNRC6A, TOLLIP, TOMM20, TOMM40, TOMM40L, TP53, TPM1, TPM3, TRAF6, TRIM7, TRIM72, TRIP10, TSC1, TSC2, TSC22D3, TTC7B, TUBGCP3,
TULP2, TULP4, TXNDC9, TYROBP, USF3, USP33, USP34, VIM, VRK1, WBP2, WBP2NL, WDPCP, WDTC1, YWHAB, YWHAE, YWHAQ, YWHAZ, ZBTB16, ZBTB20, ZBTB25, ZBTB40, ZBTB8B, ZC3H14, ZFYVE26, ZNF26,
ZNF383, ZNF493, ZNF506, ZNF556, ZNF793
